gangrene
Rattus norvegicus, Rat Genome Database disease ontology annotations

Death and putrefaction of tissue usually due to a loss of blood supply.

Identifier: DOID:9001699
Parent terms: is a Necrosis
Evidence codes: ISO sequence orthology

Genes annotated directly (1):
- Agxt (alanine--glyoxylate aminotransferase): ISO from ClinVar PMID:25741868
